Organism: Escherichia coli K-12
Source: Gene Ontology annotations
Aspect: biological process
Evidence codes: IDA direct assay; IEA electronic annotation; IMP mutant phenotype

Genes annotated directly (5):
- livF (branched chain amino acid/phenylalanine ABC transporter ATP binding subunit LivF): acts upstream of or within, IDA PMID:14702302
- livG (branched chain amino acid/phenylalanine ABC transporter ATP binding subunit LivG): acts upstream of or within, IDA PMID:14702302 | involved in, IEA
- livH (branched chain amino acid/phenylalanine ABC transporter membrane subunit LivH): acts upstream of or within, IMP PMID:323236
- livM (branched chain amino acid/phenylalanine ABC transporter membrane subunit LivM): acts upstream of or within, IDA PMID:14702302
- yjeH (L-methionine/branched chain amino acid exporter): acts upstream of or within, IMP PMID:26319875

GO term: isoleucine transmembrane transport
The directed movement of isoleucine across a membrane by means of some agent such as a transporter or a pore.
Identifier: GO:1903714
Parent terms: is a amino acid transmembrane transport; is a isoleucine transport; is a carboxylic acid transmembrane transport
Child terms with annotated genes: L-isoleucine import across plasma membrane (2)
